# Intrinsic hand muscle atrophy

Organism: Homo sapiens
Source: DisGeNET, all sources
Class: Finding

Score 0.1 to 0.3 (11):
- CAV3 (caveolin 3)
- FLNC (filamin C)
- HARS1 (histidyl-tRNA synthetase 1)
- HINT1 (histidine triad nucleotide binding protein 1)
- RYR1 (ryanodine receptor 1)
- TIA1 (TIA1 cytotoxic granule associated RNA binding protein)
- VCP (valosin containing protein)
- DYSF (dysferlin)
- LDB3 (LIM domain binding 3)
- NGLY1 (N-glycanase 1)
- KLHL9 (kelch like family member 9)

UMLS: C1864716
